Disease: X-linked spinocerebellar ataxia 1
Species: Drosophila melanogaster
Database: Alliance of Genome Resources disease annotations
Description: An X-linked cerebellar ataxia characterized by hypotonia at birth, delayed motor development, gait ataxia, difficulty standing, dysarthria, and slow eye movements that has material basis in hemizygous mutation in the ATP2B3 gene on chromosome Xq28.
Identifier: DOID:0111829
Synonyms: ATP2B3-RELATED DISORDER; Olivopontocerebellar Atrophy, X-Linked; OPCAX; OPCA, X-Linked; SCAX1; X-linked progressive cerebellar ataxia
Parent terms: is a X-linked recessive disease; is a X-linked cerebellar ataxia; is a olivopontocerebellar atrophy; is a Spinocerebellar Ataxias
Evidence codes: IEA electronic annotation

Associated genes (1):
- PMCA (plasma membrane calcium ATPase): implicated via orthology, IEA based on ATP2B3 (Hsa)
